Increased muscle glycogen content
Homo sapiens, DisGeNET, all sources

UMLS: C1968729
Class: Finding

Score 0.1 to 0.3 (6):
- ENO3 (enolase 3)
- MT-TE (mitochondrially encoded tRNA glutamic acid)
- PFKM (phosphofructokinase, muscle)
- PHKB (phosphorylase kinase regulatory subunit beta)
- MSTO1 (misato mitochondrial distribution and morphology regulator 1)
- TRMU (tRNA mitochondrial 2-thiouridylase)
